Organism: Homo sapiens
Source: miEAA, miRTarBase mature

microRNAs (2):
- hsa-miR-155-5p
- hsa-miR-484

microRNA set: CUTA
